GO term: L-glutamate dehydrogenase [NAD(P)+] activity
Species: Arabidopsis thaliana
Database: Gene Ontology annotations
Description: Catalysis of the reaction: L-glutamate + NAD(P)+ + H2O = 2-oxoglutarate + NH4+ + NAD(P)H + H+.
Identifier: GO:0004353
Synonyms: L-glutamate:NAD(P)+ oxidoreductase (deaminating)
Parent terms: is a amino-acid dehydrogenase [NAD(P)+] activity
Child terms with annotated genes: L-glutamate dehydrogenase (NAD+) activity (3); L-glutamate dehydrogenase (NADP+) activity (4)
Aspect: molecular function
Evidence codes: IDA direct assay; IEA electronic annotation; IMP mutant phenotype

Genes annotated directly (4):
- AT1G51720 (Amino acid dehydrogenase family protein): enables, IEA
- GDH1 (glutamate dehydrogenase 1): enables, IMP PMID:8643469; IDA PMID:9112779; IEA
- GDH2 (glutamate dehydrogenase 2): enables, IDA PMID:9112779; IEA
- GDH3 (glutamate dehydrogenase 3): enables, IEA
